Organism: Canis lupus familiaris
Source: Gene Ontology annotations
Aspect: biological process
Evidence codes: IEA electronic annotation

Genes annotated directly (2):
- CHRNA7 (cholinergic receptor nicotinic alpha 7 subunit): involved in, IEA
- LGMN (legumain): involved in, IEA

Further genes annotated to more specific terms (9):
- DOCK10 (dedicator of cytokinesis 10)
- CTNND2 (catenin delta 2)
- EPHB1 (EPH receptor B1)
- EPHB3 (EPH receptor B3)
- SHANK3 (SH3 and multiple ankyrin repeat domains 3)
- SHANK1 (SH3 and multiple ankyrin repeat domains 1)
- PICK1 (protein interacting with PRKCA 1)
- ZNF365 (zinc finger protein 365)
- CDC42 (cell division cycle 42)

GO term: dendritic spine organization
A process that is carried out at the cellular level which results in the assembly, arrangement of constituent parts, or disassembly of a dendritic spine. A dendritic spine is a specialized protrusion from a neuronal dendrite and is involved in synaptic transmission.
Identifier: GO:0097061
Synonyms: dendritic spine organisation
Parent terms: is a postsynapse organization; is a neuron projection organization
Child terms with annotated genes: dendritic spine morphogenesis (8); dendritic spine maintenance (1)
